Organism: Danio rerio
Source: Alliance of Genome Resources disease annotations
Evidence codes: IEA electronic annotation

Associated genes (2):
- dyrk1aa (dual-specificity tyrosine-(Y)-phosphorylation regulated kinase 1A, a): implicated via orthology, IEA based on DYRK1A (Hsa), Dyrk1a (Mmu)
- dyrk1ab (dual-specificity tyrosine-(Y)-phosphorylation regulated kinase 1A, b): implicated via orthology, IEA based on DYRK1A (Hsa), Dyrk1a (Mmu)

Disease: autosomal dominant intellectual developmental disorder 7
An autosomal dominant intellectual developmental disorder that is characterized by intellectual disability including impaired speech development, autism spectrum disorder including anxious and/or stereotypic behavior problems, and microcephaly and that has material basis in an autosomal dominant mutation of the DYRK1A gene on chromosome 21q22.13.
Identifier: DOID:0070037
Synonyms: autosomal dominant mental retardation 7; autosomal dominant non-syndromic intellectual disability 7; DYRK1A-RELATED CONDITION; DYRK1A-RELATED DISORDER; DYRK1A-RELATED INTELLECTUAL DISABILITY SYNDROME; DYRK1A syndrome
Parent terms: is a autosomal dominant intellectual developmental disorder
